Organism: Drosophila melanogaster
Source: FlyEnrichr library Anatomy GeneRIF
Set type: genes linked to the term through PubMed papers that mention both

Genes (12):
Bsg, cac, dome, Egfr, Hrs, Marf, N, Pdf, Stam, sv, trp, trpl

Gene set: internal sense organ
